PMC3728595-srep02327-s1.pdf-1624-ARID3A ARID3A
Homo sapiens, Enrichr library Rummagene transcription factors

Study: PMC3728595
Set type: gene sets mined from supplementary tables of open-access papers
Resource: https://rummagene.com/

Genes (101):
- PDCD1 (programmed cell death 1)
- CDK2AP2 (cyclin dependent kinase 2 associated protein 2)
- PIGQ (phosphatidylinositol glycan anchor biosynthesis class Q)
- ZC3H3 (zinc finger CCCH-type containing 3)
- G6PC3 (glucose-6-phosphatase catalytic subunit 3)
- CHPF (chondroitin polymerizing factor)
- AURKAIP1 (aurora kinase A interacting protein 1)
- HECTD3 (HECT domain E3 ubiquitin protein ligase 3)
- BANP (BTG3 associated nuclear protein)
- KATNB1 (katanin regulatory subunit B1)
- KLHL17 (kelch like family member 17)
- FGFRL1 (fibroblast growth factor receptor like 1)
- SLC19A1 (solute carrier family 19 member 1)
- OPLAH (5-oxoprolinase, ATP-hydrolysing)
- SLC52A2 (solute carrier family 52 member 2)
- IER5L (immediate early response 5 like)
- ATOH8 (atonal bHLH transcription factor 8)
- PYCR3 (pyrroline-5-carboxylate reductase 3)
- SAMD1 (sterile alpha motif domain containing 1)
- BRF1 (BRF1 general transcription factor IIIB subunit)
- RBM42 (RNA binding motif protein 42)
- FBXL15 (F-box and leucine rich repeat protein 15)
- KPTN (kaptin, actin binding protein)
- CCDC9 (coiled-coil domain containing 9)
- L3MBTL1 (L3MBTL histone methyl-lysine binding protein 1)
- MAEA (macrophage erythroblast attacher, E3 ubiquitin ligase)
- DDR1 (discoidin domain receptor tyrosine kinase 1)
- ZNF189 (zinc finger protein 189)
- RPP25 (ribonuclease P/MRP subunit p25)
- NOTCH1 (notch receptor 1)
- RALY (RALY heterogeneous nuclear ribonucleoprotein)
- ATG2A (autophagy related 2A)
- DNM2 (dynamin 2)
- DPP4 (dipeptidyl peptidase 4)
- ZNF574 (zinc finger protein 574)
- BCL3 (BCL3 transcription coactivator)
- RABEP2 (rabaptin, RAB GTPase binding effector protein 2)
- AMDHD2 (amidohydrolase domain containing 2)
- GLUD1 (glutamate dehydrogenase 1)
- FUOM (fucose mutarotase)
- ZDHHC24 (zDHHC palmitoyltransferase 24)
- SLC52A1 (solute carrier family 52 member 1)
- USP35 (ubiquitin specific peptidase 35)
- IGSF8 (immunoglobulin superfamily member 8)
- SCO2 (synthesis of cytochrome C oxidase 2)
- ZNF703 (zinc finger protein 703)
- LTBP4 (latent transforming growth factor beta binding protein 4)
- MOGS (mannosyl-oligosaccharide glucosidase)
- LINGO3 (leucine rich repeat and Ig domain containing 3)
- CYP2S1 (cytochrome P450 family 2 subfamily S member 1)
- HOMER3 (homer scaffold protein 3)
- NUBPL (NUBP iron-sulfur cluster assembly factor, mitochondrial)
- SPSB3 (splA/ryanodine receptor domain and SOCS box containing 3)
- PDLIM7 (PDZ and LIM domain 7)
- ERF (ETS2 repressor factor)
- SLC35A2 (solute carrier family 35 member A2)
- LCAT (lecithin-cholesterol acyltransferase)
- RGS12 (regulator of G protein signaling 12)
- GLUD2 (glutamate dehydrogenase 2)
- GPAA1 (glycosylphosphatidylinositol anchor attachment 1)
- MEN1 (menin 1)
- ABCD1 (ATP binding cassette subfamily D member 1)
- MAP3K10 (mitogen-activated protein kinase kinase kinase 10)
- FBXO44 (F-box protein 44)
- POLR2J2 (RNA polymerase II subunit J2)
- BTBD2 (BTB domain containing 2)
- TSSC4 (tumor suppressing subtransferable candidate 4)
- MICALL1 (MICAL like 1)
- CLDN15 (claudin 15)
- SLC25A29 (solute carrier family 25 member 29)
- SIVA1 (SIVA1 apoptosis inducing factor)
- EEPD1 (endonuclease/exonuclease/phosphatase family domain containing 1)
- TUT1 (terminal uridylyl transferase 1, U6 snRNA-specific)
- ZNF688 (zinc finger protein 688)
- WDR18 (WD repeat domain 18)
- MID1IP1 (MID1 interacting protein 1)
- S1PR4 (sphingosine-1-phosphate receptor 4)
- TMEM129 (transmembrane protein 129, E3 ubiquitin ligase)
- LRWD1 (leucine rich repeats and WD repeat domain containing 1)
- FBXL8 (F-box and leucine rich repeat protein 8)
- HPS6 (HPS6 biogenesis of lysosomal organelles complex 2 subunit 3)
- ROMO1 (reactive oxygen species modulator 1)
- LAMTOR2 (late endosomal/lysosomal adaptor, MAPK and MTOR activator 2)
- FAM204A (family with sequence similarity 204 member A)
- EHMT2 (euchromatic histone lysine methyltransferase 2)
- NT5C (5', 3'-nucleotidase, cytosolic)
- ZNF444 (zinc finger protein 444)
- POLR2J3 (RNA polymerase II subunit J3)
- ABCF3 (ATP binding cassette subfamily F member 3)
- IRF2BP1 (interferon regulatory factor 2 binding protein 1)
- MED25 (mediator complex subunit 25)
- MPHOSPH6 (M-phase phosphoprotein 6)
- IMP4 (IMP U3 small nucleolar ribonucleoprotein 4)
- CCDC142 (coiled-coil domain containing 142)
- POLR2J (RNA polymerase II subunit J)
- CAST (calpastatin)
- GSK3A (glycogen synthase kinase 3 alpha)
- EFNB1 (ephrin B1)
- GTPBP2 (GTP binding protein 2)
- ABTB1 (ankyrin repeat and BTB domain containing 1)
- SPATA2 (spermatogenesis associated 2)
